RICINOLEIC ACID
Homo sapiens, DSigDB

Evidence: PubChem bioassay activity

Targets (2):
- ESR1 (estrogen receptor 1): Potency 43.6412 uM; Ratio Potency (uM) 48.9662 uM
- PPARD (peroxisome proliferator activated receptor delta): Ratio Potency (uM) 38.8952 uM; Potency 43.6412 uM
